Organism: Homo sapiens
Source: Alliance of Genome Resources disease annotations
Evidence codes: IAGP association of genotype and phenotype; IDA direct assay; IEA electronic annotation; IEP expression pattern

Associated genes (57):
- GJA1 (gap junction protein alpha 1): marker via orthology, IEA based on Gja1 (Rno) | marker, IEP PMID:16953110; IEP PMID:12062341
- SLC8A1 (solute carrier family 8 member A1): implicated via orthology, IEA based on slc8a1a (Dre)
- MIR29A (microRNA 29a): marker, IEP PMID:34887365
- ANK2 (ankyrin 2): implicated, IAGP PMID:21859974
- TLR2 (toll like receptor 2): marker, IEP PMID:19167648
- ALB (albumin): marker, IEP PMID:16869456
- MMP9 (matrix metallopeptidase 9): marker, IEP PMID:19734590; IEP PMID:18194448
- VWF (von Willebrand factor): implicated, IDA PMID:21497043
- REN (renin): marker, IEP PMID:21911268
- KCNQ1 (potassium voltage-gated channel subfamily Q member 1): implicated, IAGP PMID:12522251
- PTGIR (prostaglandin I2 receptor): marker, IEP PMID:28306170
- AGXT2 (alanine--glyoxylate aminotransferase 2): implicated, IAGP PMID:26984639
- AGTR1 (angiotensin II receptor type 1): marker, IEP PMID:20080265
- TNF (tumor necrosis factor): marker, IEP PMID:19169931
- KCNE2 (potassium voltage-gated channel subfamily E regulatory subunit 2): implicated, IAGP PMID:15368194
- CDKN1A (cyclin dependent kinase inhibitor 1A): marker, IEP PMID:16043935
- EDN1 (endothelin 1): marker, IEP PMID:22669310
- PPBP (pro-platelet basic protein): marker, IEP PMID:2946878; IEP PMID:37294500
- GPX3 (glutathione peroxidase 3): marker, IEP PMID:32197906
- SOD1 (superoxide dismutase 1): marker, IEP PMID:21954878
- H19 (H19 imprinted maternally expressed transcript): marker, IEP PMID:34887365
- APLN (apelin): marker, IEP PMID:16278229
- VEGFA (vascular endothelial growth factor A): marker, IEP PMID:20631454
- ISL1 (ISL LIM homeobox 1): implicated, IAGP PMID:32771629
- ITGAM (integrin subunit alpha M): marker, IEP PMID:26763077; IEP PMID:28073885
- MMP3 (matrix metallopeptidase 3): implicated, IAGP PMID:20935575
- ROBO1 (roundabout guidance receptor 1): marker, IEP PMID:33236535
- CD36 (CD36 molecule (CD36 blood group)): marker, IEP PMID:21195211
- TGFB1 (transforming growth factor beta 1): marker, IEP PMID:33236535
- KCNE1 (potassium voltage-gated channel subfamily E regulatory subunit 1): implicated, IAGP PMID:12228786
- AGER (advanced glycosylation end-product specific receptor): marker, IEP PMID:21652096
- TTN (titin): implicated via orthology, IEA based on ttn.2 (Dre)
- ACE (angiotensin I converting enzyme): implicated, IAGP PMID:23170137; IAGP PMID:19648063
- CRP (C-reactive protein): marker, IEP PMID:18811807; IEP PMID:19645035
- CAND2 (cullin associated and neddylation dissociated 2 (putative)): implicated, IAGP PMID:27203392
- CD40 (CD40 molecule): marker, IEP PMID:17392495
- TFPI (tissue factor pathway inhibitor): marker via orthology, IEA based on Tfpi (Rno)
- MIR29B1 (microRNA 29b-1): marker, IEP PMID:34887365
- TCF21 (transcription factor 21): implicated, IAGP PMID:35601004
- RBM20 (RNA binding motif protein 20): implicated via orthology, IEA based on Rbm20 (Mmu)
- IL2 (interleukin 2): marker, IEP PMID:17923414
- PTH (parathyroid hormone): marker, IEP PMID:23460043
- GJA5 (gap junction protein alpha 5): marker, IEP PMID:11527649 | implicated, IAGP PMID:16790700
- KCNJ5 (potassium inwardly rectifying channel subfamily J member 5): implicated, IDA PMID:11693772
- GP6 (glycoprotein VI platelet): marker, IEP PMID:19190951
- MMP2 (matrix metallopeptidase 2): marker, IEP PMID:18194448
- MMP1 (matrix metallopeptidase 1): implicated, IAGP PMID:20935575 | marker, IEP PMID:19734590
- SLIT2 (slit guidance ligand 2): marker, IEP PMID:33236535
- IL6 (interleukin 6): marker, IEP PMID:18946567
- HGF (hepatocyte growth factor): marker, IEP PMID:15008956
- AGT (angiotensinogen): implicated, IAGP PMID:18239384
- GATA5 (GATA binding protein 5): implicated, IAGP PMID:23175127
- FLT1 (fms related receptor tyrosine kinase 1): marker, IEP PMID:20631454
- SERPINE1 (serpin family E member 1): marker, IEP PMID:17846288
- GSN (gelsolin): implicated, IAGP PMID:27923400
- KCNJ2 (potassium inwardly rectifying channel subfamily J member 2): marker, IEP PMID:23543060
- HIF1A (hypoxia inducible factor 1 subunit alpha): marker, IEP PMID:19211267

Shown not to apply (2):
- CRP : not marker, IEP PMID:17383336
- CAND2 : not implicated, IAGP PMID:29459676

Further genes annotated to more specific terms (11):
ABCC9, KCNA5, MYL4, NKX2-6, NPPA, NUP155, SCN1B, SCN2B, SCN3B, SCN5A, ZFHX3

Disease: atrial fibrillation
A heart conduction disease that is characterized by uncoordinated electrical activity in the heart's upper chambers (the atria), which causes the heartbeat to become fast and irregular and has symptoms palpitations, weakness, fatigue, lightheadedness, dizziness, confusion, shortness of breath and chest pain.
Identifier: DOID:0060224
Synonyms: A-fib; AFib; atrial fibrillations; auricular fibrillation; auricular fibrillations; persistent atrial fibrillation
Parent terms: is a heart conduction disease; is a Cardiac Arrhythmias
Child terms with annotated genes: familial atrial fibrillation (16)
